Organism: Mus musculus
Source: MSigDB 2026.2.Mm, WikiPathways

Members (52):
Abca1, Abcg1, Acat1, Acat2, Acot1, Acot2, Acsl1, Acsl3, Acsl4, Ch25h, Cyp27a1, Cyp46a1, Cyp51, Cyp7a1, Dhcr24, Dhcr7, Ebp, Elovl2, Elovl3, Elovl4, Elovl5, Fads1, Fads2, Fasn, Fdft1,
Fdps, Ggps1, Hmgcr, Hmgcs1, Hmgcs2, Hsd17b7, Idi1, Idi2, Lbr, Lss, Msmo1, Mvd, Mvk, Mylip, Nr1h2, Nr1h3, Nsdhl, Pmvk, Sc5d, Scd1, Scd2, Soat1, Soat2, Sqle, Srebf1,
Srebf2, Tm7sf2

Gene list: WP_CHOLESTEROL_METABOLISM_WITH_BLOCH_AND_KANDUTSCH_RUSSELL_PATHWAYS
Cholesterol metabolism with Bloch and Kandutsch Russell pathways
Exact source: WP4346
